Mecillinam
Homo sapiens, DSigDB

Evidence: approved drug, PubChem bioassay activity

Targets (3):
- AVPR1A (arginine vasopressin receptor 1A)
- NR3C1 (nuclear receptor subfamily 3 group C member 1): Potency 21.3138 uM; Ratio Potency (uM) 23.0141 uM
- AR (androgen receptor): Potency 29.8493 uM
